CELA2A (Homo sapiens): relations recorded in curated interaction databases

CELA2A interacts with ARID3A (BioGRID) [PMID 33961781]; ARID3B (BioGRID) [PMID 33961781]; ATG9A (BioGRID) [PMID 33961781]; CELA2B (BioGRID) [PMID 33961781]; CYLD (BioGRID) [PMID 33961781]; FLAD1 (BioGRID) [PMID 33961781]; HGS (BioGRID) [PMID 33961781]; KCTD10 (BioGRID) [PMID 33961781]; MAS1 (BioGRID) [PMID 33961781]; PDCD6IP (BioGRID) [PMID 33961781]; SARM1 (BioGRID) [PMID 33961781]; SKI (BioGRID) [PMID 33961781]; SMAD4 (BioGRID) [PMID 33961781]; STAM (BioGRID) [PMID 33961781]; YLPM1 (BioGRID) [PMID 33961781].